# protein tyrosine kinase activity (GO:0004713)

Organism: Caenorhabditis elegans
Source: WormEnrichr library GO Molecular Function GeneRIF Predicted zscore
Set type: genes predicted for the term from their co-expression with genes already linked to it

Genes (200):
crb-1, pqn-15, lin-59, F47G4.4, efn-4, pqn-65, dys-1, ztf-6, ptp-3, gei-4, ced-11, magi-1, rsf-1, unc-73, frm-5.1, sma-9, sam-10, tub-2, osg-1, dep-1, F10G8.8, scd-1, ephx-1, lrp-2, cam-1,
grdn-1, fasn-1, plx-2, zag-1, attf-4, R09E10.5, cst-2, miz-1, ldb-1, sor-1, W03G11.4, wnk-1, par-1, hbl-1, daf-1, unc-33, lrk-1, baz-2, let-526, F14B4.1, dip-2, cdh-9, C06B8.7, sax-3, afd-1,
sup-37, sma-1, cls-3, toca-1, cdh-4, gei-8, unc-70, R03H10.2, unc-51, fmi-1, elks-1, D2005.6, unc-5, egl-46, dgn-1, din-1, pkn-1, ttyh-1, sea-2, vab-1, dlg-1, cbp-1, egl-30, unc-53, vps-50,
egl-27, F26F12.3, slo-1, syd-2, lrch-1, hda-4, mig-38, ssl-1, R04E5.8, K09F5.6, noah-1, tln-1, igcm-3, set-19, F53B3.5, set-16, ajm-1, snx-27, hst-3.2, dex-1, chd-7, madd-2, atg-2, Y75B8A.6, zoo-1,
lin-17, sec-16A.2, daf-3, vab-15, sdn-1, cnt-2, sax-7, vab-3, ptp-1, clec-78, chd-3, ebax-1, mrck-1, coh-1, unc-34, mig-10, plx-1, daf-19, alg-1, hmr-1, unc-44, epi-1, igcm-1, cgef-1, spc-1,
ZK287.1, gap-2, nurf-1, aex-3, ncx-3, col-99, zfp-1, gogo-1, F25F8.1, cpt-1, jmjd-3.1, Y39G10AR.11, toe-4, Y64G10A.7, lron-11, lam-1, nsy-1, ddr-1, sup-26, lam-3, Y43F8C.3, ttx-1, gpb-1, gck-4, ddr-2,
nlr-1, rpm-1, pat-3, B0198.3, bed-2, rga-9, fmil-1, cdh-3, F46H5.4, arrd-4, fln-2, cdh-1, dpy-21, rbc-1, src-1, apa-2, myrf-2, F54C8.6, frm-7, tol-1, wdfy-3, rig-1, lam-2, unc-40, hlb-1,
let-413, kpc-1, ptrn-1, pqn-41, syg-1, lit-1, aat-3, ten-1, F39C12.1, syg-2, mtm-5, zfh-2, pqn-87, dpy-23, shn-1, cfi-1, unc-84, mab-20, dpy-22, C46C2.2, jac-1, lgl-1, ncam-1, vav-1, K10C3.4
